hsa-miR-3193
Homo sapiens, Enrichr library TargetScan microRNA 2017

Set type: predicted targets of a microRNA
Resource: http://www.targetscan.org/

Genes (695):
TMEM151A, CCR9, CARHSP1, SLC66A1, STC2, ADPRS, ZBTB47, NSUN5, HLCS, RPS6KL1, IL16, MAP1B, FCGR3A, CNTN2, ZBTB7B, CDIP1, SLC35E2B, DESI2, KBTBD11, ARHGAP35, GPATCH2L, AFG1L, FAM228A, MAP3K13, SMG1,
MAVS, CRTC1, HCAR2, PHF20L1, DCUN1D2, RAP2C, OPA3, CTNS, ZNF783, KANK2, PRCD, ZBED1, PDPK1, CBFA2T3, NSD1, ICA1L, SPATS2L, WWP2, FNBP1, IBA57, NLGN4X, LEMD2, SPEN, WDR26, DECR2,
DNAJC18, ABR, TAFA5, SNPH, CACNA1B, APMAP, SLC7A5, TOMM40, COG6, DUSP4, LAMP1, CFAP65, COL2A1, SLC66A2, SEMA6B, DCLRE1C, ATP11A, RFX2, CLDN3, ATF7, ANXA8, MED27, GOSR2, TVP23C, RNF168,
GNG7, HAUS5, TSEN2, YIF1B, UPK1B, SLC38A7, WIPI2, NHLH2, ISLR2, CRHR2, PRAMEF18, ZC3H18, RCN3, SYT7, OLIG2, CACNA1D, PBX2, IGF1R, SCN5A, ABCA4, CD300LB, INHBB, WSCD2, TRAF1, AMIGO3,
WNT8B, DDX51, PAN3, PCSK5, NCOR2, CFD, CHP2, NWD1, PHF24, RPS23, NKX2-3, FMN1, CD99L2, SYNGR3, CAMKK1, SPOCK2, PKHD1, EYA3, FAM234B, TBX2, PLPP6, FIZ1, ANKRD24, BCR, LRRC8B,
DENND1A, MIER2, SLC26A1, PACSIN2, ARL8A, PLCB3, ZIC1, DALRD3, SACK1E, ID3, SLC7A14, NINJ1, BEAN1, TMEM242, MAFK, ABCB8, CALN1, HAND1, ZNF276, RHPN1, RIN3, CSRNP1, C1QTNF8, PADI3, CCDC28B,
D2HGDH, PTGS1, PAX5, POLR2C, SH3TC1, TNN, NCK2, KIAA0513, FXYD3, ANO4, TTYH3, MTHFR, DVL3, DEFB132, GALNT17, SPATA2L, PDK3, SLC2A6, TOR4A, SRF, GABRA4, QPCTL, OXLD1, FAIM2, KCNT1,
NCBP3, SUSD5, GATA5, SLC8A3, RXRA, MUS81, OSBPL5, NDUFA11, RPAIN, BAHCC1, DIDO1, IMPG1, AP1B1, FOXF1, ADGRA1, FASN, ECE1, FAAP20, LY6K, DCUN1D5, SLC12A7, NPL, PLA2G6, LRRC56, SIX5,
H2AX, SACM1L, FAM90A1, CPLX4, ARMC7, AIPL1, DCHS1, ZNF385A, RBM19, ISL1, PPM1M, HRH4, NHLRC3, CCDC85B, NME4, MED10, TSPAN10, LY6S-AS1, ZBTB46, CELF4, CCDC85C, CHL1, ADCY1, GRK3, FAM131B,
SLC7A11, TSPAN9, SPTBN2, SFTPB, SLC16A14, METTL6, ERG28, PLXNC1, LINC02897, XPNPEP3, PCOLCE, MSC, FCGR3B, BRD3, ANO9, CREB3L3, CSTPP1, SLC43A2, TESMIN, SDHAF1, TLL2, CALD1, TRL-AAG2-3, CHRNA7, LIME1,
FANCC, CHFR, TRIM8, PCARE, PHB1, PNMA8A, DLGAP2, SP1, MEF2D, SFI1, NSUN7, XYLT1, MTHFSD, IFITM10, RASAL2, GLG1, ZNF592, BRD2, NNAT, SKA1, ZNF629, RNF40, SH3RF3, UNC5CL, HEG1,
CD247, SLC46A1, LMX1B, TBL1X, GSE1, CTC1, B3GALT4, FGF1, PRKCA, PDCD1, DDIT3, AKAP13, AMOTL1, SDK1, ARF1, STXBP4, ABCA3, CTSB, CACNB2, LRRC27, LEP, KCNK10, SCRT2, CMTM4, TTLL3,
SLC2A3, KRT86, INPP5F, CLCN5, EMP1, GUCD1, UBE2G2, GALNS, GIPC1, NFIC, UBE2O, UQCC3, ZHX3, ANK1, HROB, LYSMD4, AMPD2, WASF3, FBXL18, ILF3, CD28, BACE1, DDX11, POU2F1, CTIF,
ZNF319, RNF26, CDYL, PACS2, TBC1D22A, RGS14, SPIDR, KDM8, HRC, TRDMT1, RS1, OSBPL6, NPDC1, LY9, DOT1L, ANKRD10, MAP7D3, RAB31, ZNRF2, BCAP31, AMMECR1L, TSTD2, AQP1, SGSH, ENTREP2,
MAPK6, PALM2AKAP2, SSTR1, PRRT3, DRAP1, CSN3, MMP11, TMEM184B, SLC6A6, IRX2-DT, FLCN, EEF2KMT, ZNF768, PISD, EPS8L2, IVD, PARP9, PAX8, HOXC5, VPS26C, RAB11FIP3, DMWD, MMP25, MARVELD1, BOK,
NACC1, ST8SIA2, SUMF1, DLGAP1, LYNX1, CACNB4, UBXN8, SURF6, GRIK3, LPIN3, SLC24A4, UBIAD1, JPH3, ORAI2, TRIM6, TMPRSS11BNL, BTBD2, LETM1, PLA2G2F, AHRR, CSDC2, LRATD1, GPR12, DNAJC21, KLHL31,
SPSB4, CPSF7, EFNA2, TMEM184A, HAP1, CYB5A, GSG1L, RORA, CERK, NATD1, NFIA, SMG5, LMBR1, TBC1D25, INSR, ZNF787, KLHDC8B, HMGB3, FBXO45, DNAJC5, SCNN1G, PTCH2, EHD2, SCNN1A, IGF1,
RFLNB, ANXA8L1, AKT2, NDRG4, CELF2, CHRFAM7A, TMEM80, KLK10, FOXI2, PALD1, KRTAP5-2, GNAO1, WNT11, MTURN, RNF224, ERG, IDH1, ERCC2, PDGFRA, RCN2, SRL, KIAA1549, OSM, KDM4B, KCNA5,
VPS53, IGF2BP3, RARA, TNR, UMPS, RCSD1, F11R, NDE1, MLLT6, IL17REL, SV2A, GRID2IP, ZNF664, FBXO17, CLN3, PTRHD1, RNF170, FAM90A7, C2CD4C, COPS9, SIPA1L3, CHST3, NAV2, HCAR3, SRCIN1,
FOXD2, PRRT2, PPARA, FBXO40, GRIK5, CALCRL, TMOD1, CHID1, ZFP41, HSPA12B, ANKRD6, PHLDA3, C1QTNF3, AIF1L, DLG3, SOX21, NSG2, MBD4, CLYBL, DNAJB12, MLLT1, C2CD2, TFEC, GPI, TMEM151B,
SHE, FLT1, CXCR5, TP73, ARRB1, BICRAL, TRERF1, SPACA7, ANKRD11, SEMA3A, TCF4, F12, ZNF26, ST6GALNAC2, HES5, LINGO3, CIDEC, EML4, HOXA3, PPP2R2C, LINC03040, SNTA1, ANAPC2, DPYSL3, MASP1,
OPRK1, CADM2, TENT4A, DUSP29, ZDHHC9, SRGAP3, CTSV, SETDB2, PBX1, ARHGAP31, HES2, TECPR2, ATP9B, MYO3B, RGL2, SLC35E1, CHM, AP5Z1, PGBDF, SLITRK1, ARHGEF18, PTPN4, CTDP1, TBC1D5, TYSND1,
MEGF10, FAM32A, SLIT1, CACNG2, DAPK2, OLIG1, PACSIN1, HSPG2, PRAMEF19, LONRF2, VSIG10, FLVCR1, PAX6, POFUT2, IL2RG, DNM2, PLEKHG4B, SEC22C, MFRP, ANKRD33B, RAPGEF1, AGAP1, ATP6V0E2, SOX4, RAB40C,
TCF21, TLDC2, PEG10, CBFA2T2, TFDP2, NELL2, ANKLE2, CHRNA4, GRHL3, ZCWPW1, MRTFA, KSR2, LRRC4B, KITLG, SLC2A4RG, SLC22A23, TGFA, SEMA3B, NEURL4, THNSL2, SHOX2, ASB6, MEPCE, CHD6, CMBL,
SLC35E2A, TBC1D16, VOPP1, ADARB2, DPP4, KIAA0232, TNRC6B, AKAP7, ARID3B, SORCS3, BEST2, COL4A1, RAB1A, SYT11, ARPC4-TTLL3, CHMP6, APBB2, PDGFA, ERC1, VHLL, DIP2C, MAP1LC3B, MICAL3, RNF220, THBD,
TTPA, PAX2, SETD1B, IPO9, SERF2, MYADML2, LRPAP1, ADCYAP1R1, B3GALT6, RANBP17, ROCK2, SLC7A8, PLEKHG2, PRRC1, KDM2A, BEND4, SETD3, VSTM4, SOCS3, CCR1, CLCN6, FBLN2, ACD, KLHL29, GRIP2,
CLEC16A, TBC1D24, DUSP3, VPS39, ZNF69, KCTD2, NXPH3, ARHGAP45, KATNAL1, LITAF, SCN3B, TRIM67, SRP19, ATP5PB, RASGEF1A, HTRA4, WAS, ADAT1, AUP1, DSCAML1, NINJ2, WBP1, NAP1L4, ATXN1, COX19,
ENAM, LAT2, ITPK1, BEST3, LDLRAD4, RTN2, SLC7A1, TMEM92, CFAP410, NKX2-5, PAFAH1B2, GLT1D1, SCRN1, RBM33, KCNMB4, MMP19, MGME1, HSDL2, CASP3, PGBD5
